Organism: Homo sapiens
Source: Harmonizome dataset GeneRIF Biological Term Annotations
Set type: biological term
Association: gene-biological term associations from literature-supported statements describing functions of genes
Measurement: association by literature curation

Genes (18):
- ATM (ATM serine/threonine kinase)
- ATR (ATR checkpoint kinase)
- CCNB1 (cyclin B1)
- CCNE1 (cyclin E1)
- CDK1 (cyclin dependent kinase 1)
- CDKN1B (cyclin dependent kinase inhibitor 1B)
- CUL4A (cullin 4A)
- DCLRE1C (DNA cross-link repair 1C)
- H2AX (H2A.X variant histone)
- LIG4 (DNA ligase 4)
- NBN (nibrin)
- PAXIP1 (PAX interacting protein 1)
- POLL (DNA polymerase lambda)
- PRKDC (protein kinase, DNA-activated, catalytic subunit)
- RBBP8 (RB binding protein 8, endonuclease)
- STK11 (serine/threonine kinase 11)
- TP53 (tumor protein p53)
- XRCC4 (X-ray repair cross complementing 4)

Gene set: artemis
